Gene list: FLI1 megakaryocyte mm9
Species: Mus musculus
Database: Enrichr library ENCODE TF ChIP-seq 2015
Set type: target genes near binding peaks of a transcription factor in ChIP experiments
Resource: http://genome.ucsc.edu/ENCODE/downloads.html

Genes (2118):
Csnk1g1, Ap4e1, Tcea1, Sap30bp, Faf2, Mettl23, Tsc2, Cfap61, Brpf1, Ubxn6, Mrpl16, Lilrb4a, Ccdc25, Dcph1, Hmgxb3, Cog8, Kifc5b, Snf8, Ppp1r16b, Top2a, Kif18b, Pick1, Emg1, Meaf6, Ska3,
Snhg20, 2310057M21Rik, Slc25a38, E2f4, Impa1, Zfp655, Ccnt1, Cd180, Toe1, Hpf1, Cops3, Coa5, Dnajb11, Scnm1, Ube2j2, Vps52, Hcst, Prkar1a, Brca1, Gm5129, Moap1, Trmt61a, Aak1, 2310022A10Rik, Pgap3,
Pigb, Timm10b, Kif18a, Bcdin3d, Wbp1l, Chmp1a, 5430405H02Rik, Nuf2, Farsa, Ppih, Rad54l, H13, Mrps31, Riok3, Sec31a, Dnttip1, Mrpl20, 2900076A07Rik, Tsnax, Tmem41b, Nsa2, Itpa, 1600014C10Rik, Rrp9, Pfdn2,
Gen1, Osbpl11, Nifk, Mapk8ip3, Gpr146, Trappc1, Anapc7, 4930465K10Rik, Zfp263, D430020J02Rik, Topbp1, Snrnp200, Thap2, Vta1, Dcaf12, Grk4, Zbtb24, Gpatch2l, Pigbos1, Nop14, Tut7, Mrpl18, Mterf1a, Pdcd2, Ppme1,
Tmco1, Zfc3h1, Prdx5, Laptm5, Gpr107, Stx12, Klhl20, Gp9, Fbxw8, Trip13, Foxm1, Atm, Hmg20a, Dcaf6, Fsaf1, Tmem260, Mcrs1, Arhgdia, Ift70b, Minpp1, Rad50, Gm12191, Med20, Fam110a, 2410002F23Rik,
Atp7a, Ccdc9, Tvp23b, Necap2, Tedc2, Ermard, Riok1, Gins2, Puf60, Sdad1, Pdss2, Arpc4, Jagn1, Malsu1, Zwilch, Ap3s1, Bcap31, Rab11a, Chmp2a, Mir223hg, Tnfaip1, Pex11a, Mrm2, Tmem126a, Cdc25c,
1600012H06Rik, Zfp513, Tatdn3, Eme1, Camkmt, Prkag1, Pgs1, Hspbp1, Prim1, Supt4a, Cherp, Cnr2, Ndufb3, Med4, Stk16, Dhx38, Ndufs8, Dzip3, Kif20b, Rmnd1, Zfp511, Ubn2, Spink10, Eif1a, Thoc2,
Gabarapl2, BC030867, Spata2, Fignl1, Zfpl1, Sdhaf3, Nup35, Zfp653, Junb, H2ac11, 4732416N19Rik, Spata17, Ago3, Rnf25, Tbc1d15, Rnf168, Cdc6, Psmc2, Wdr55, Atox1, Rpl11, Wdr35, Exoc5, Kntc1, Zscan21,
Ppp1r11, 4833420G17Rik, Gm10778, Snord35a, Mrps18b, Mrpl21, Cops7a, Rab10os, Odad4, Atad2, Csnk2a1, Zfp408, Dph6, Cox10, Pi4k2a, Kat7, Hnrnpa2b1, 5430416N02Rik, Mtfr2, Asb1, Trappc6b, Chaf1b, Mcm3ap, Snora3, Rbm6,
Tepsin, Slc25a46, Cmc1, Zfp706, Abhd17a, Creb3, Ppif, A330035P11Rik, Rpl34, Prpf38a, Gtpbp4, Slbp, Psen2, Zbtb45, Yrdc, Eif3c, Sphk2, Ptrh2, Tcerg1, Akap10, Dpm1, Timm13, Mars2, Tmem128, BC017643,
Cmtr2, Mcm3, Cd2bp2, Iscu, 4930558J18Rik, Ngrn, Nup155, Zfp316, Copa, Ube4a, Lrrc40, Dmap1, Rsl24d1, Cpeb4, Cmtm6, 1500015A07Rik, Kif22, Arpc5l, Mak16, Manbal, Ctdnep1, Fastkd5, Ndufa13, Tufm, Unc50,
Lrrc8a, Ndufaf7, Pigt, Nat10, Naca, Mrpl39, Imp3, Recql, Dnaja3, Atmin, Acbd5, Wdr24, Tomm70a, Rpl15, Selenoo, Scyl2, F2r, Plod3, Acot8, Dnajb6, Ptgr2, Exoc1, Ppil3, Gin1, Pcnt,
Per2, Zfp367, Ogg1, Hmgb2, Zbtb43, Naip2, Mtx2, Gm10941, Ebna1bp2, Zfp518a, Mta2, Atp6v1e1, Slc35h1, Pdrg1, Setdb2, Wdr43, Atp6v1d, Dbr1, Nelfe, Snrpd1, 6430550D23Rik, Myl12a, Snu13, Thap7, Gle1,
Snord104, Uba6, Ercc3, Rabepk, Ift88, Nosip, Eldr, Gmcl1, Sec61g, Wdr89, Zfp597, Ndufa9, Nsrp1, Unc13d, Mir707, Tut1, Rab5a, Mcat, Zfp26, Zfp62, Nvl, E2f3, Gm5617, Wdr62, Amd1,
Thoc5, Ppcdc, Cwc25, Ruvbl1, 1700028E10Rik, Entr1, Flad1, Yju2, Vti1a, Mcph1, Lrrc51, Slc30a9, Kti12, Ccdc77, Snord35b, Cptp, Ecsit, Polr3h, Heatr1, Shprh, Nrgn, Rpl6, Ormdl1, Slc25a32, Ltv1,
Srsf4, Uggt1, Trmt10c, Tmem179b, Itgb1bp1, Chuk, Tpgs1, Nr1h2, Chid1, Mastl, Zpbp, Pak1ip1, Bclaf1, Mis18a, Melk, Pggt1b, D330041H03Rik, Ska2, Zfp410, Eif3a, Bet1l, Eif4ebp2, Gm20604, Cdt1, Sec11a,
Chordc1, 1700016L04Rik, Trappc12, Utp23, Cfap96, Rack1, Dele1, Scand1, Orc1, Ncaph2, Yipf2, Daxx, Exd2, Vmp1, Anapc15, Tfip11, Zfp407, Rpia, Gstcd, Ppp6c, Cdc45, Zbtb6, Ssrp1, Ddx47, Elp5,
Mtmr2, Ssr2, Zfp983, Lrwd1, Mtmr14, Ankhd1, Bank1, Pclaf, Gm2518, BC016423, Kdm4d, Slx1b, Ddit3, Rabgef1, Zfp568, Mir3069, Zfp384, Snhg6, Fam13b, Riok2, Il4i1b, Clcn6, Exosc6, Gfm2, Gas2l1,
Paf1, Cox17, Atf4, Slu7, Blzf1, Myct1, Aptx, Ccdc97, Brix1, Fyco1, Mboat7, Zswim8, Tmem60, H4c1, Srsf11, Sptlc2, Zc3h15, H3c8, Taf13, Mrps18a, Bysl, Poc1a, Ap5m1, Tpd52l2, Zfp53,
Pomp, Ermardl2, Pik3r2, Tfg, Traf7, Trnau1ap, Cog2, Rnf40, Dhx34, 1810024B03Rik, Xrcc4, Arl5b, Smug1, Naa35, 1110002L01Rik, Haus6, Gatad1, Zfp825, Uvssa, Ppib, Serinc3, Secisbp2, Sin3a, Nsun4, Mrps12,
Wdr4, Sec23ip, Ppp2r1a, Gins4, Alg12, Clspn, Sp3, Rapgef6, Dpp8, Lzic, 1700010I14Rik, Kif23, Ercc5, Cops9, Kbtbd4, Tmem33, Nudcd1, Cyb5r3, Gpank1, Rad51ap1, Lyl1, Traip, Commd6, Vrk1, Smg9,
Ecd, Rpl24, Smap2, Myl6b, Miip, C920021L13Rik, Chpf2, Tmem38a, Mul1, Rwdd4a, Nkiras2, Trim11, STRA13, Mtf1, Gcc2, Gp1ba, Aggf1, Uck1, Rraga, Rtca, Zfp473, Drosha, Stk36, Pex2, Nipbl,
Zkscan5, Baz1b, Racgap1, Nsun2, Ddx21, Scarna13, Ccdc86, Mir2861, Ndufb5, Trappc9, Ppil1, Ccdc174, Xpo6, Gtf2a1, Mims1, Lrr1, Edc4, Katnb1, Arpc2, Sumo1, Psma5, BC025920, Casp8ap2, 2310011J03Rik, Med6,
Tatdn1, Mrpl47, Rpl32, Mcm6, Vcpip1, Dph2, Tmem230, Rars2, Airim, Tmem258, Gtf3c2, Myo1c, Ddias, Nup54, Trappc4, Wbp11, Cfl1, Sra1, Vps25, Cdk11b, Cdk9, 1700084E18Rik, Bin3, Dynlt2a3, Recql5,
Cdc7, Letm2, Ankle1, Nedd1, Cab39l, Lrrc49, Naf1, Med30, Cdnf, Ripk1, Elob, Sfswap, Dmwd, Ccndbp1, Fkbp2, Cdc123, Rps7, 2810001G20Rik, 9230112J17Rik, A230056J06Rik, Abhd4, Ahsa1, Tmem69, Sec13, Aimp2,
Ddx52, Phtf2, Uqcr11, Pde12, Rab26os, Ncstn, Sppl2a, Polr1c, Rpl34-ps1, Smim11, Ptpn11, Rnf31, Ptrhd1, Ttf1, Tpt1, Eif4e2, Mmut, Plaa, Hdac3, Dlst, Vcf1, A530088E08Rik, Nt5c3, Nit1, Bcs1l,
Copb2, Tpm4, Atg16l1, Gba2, Xrn2, Wdr90, Dnlz, Tln1, Atg5, Qtgal, Uqcrq, Snhg10, Rac1, Rpl26, Psmd7, Plrg1, Kat8, Prorsd1, Pms1, Surf1, Lsm5, Gpr108, Phf23, Wdr5, Ccdc61,
Rsl1d1, Tnks, Sars2, Utp4, Rab21, Kctd5, Alkbh3, Luc7l, H2bc12, Ubl7, 0610030E20Rik, Ost4, Uba2, Rpl3, Ift122, Prim2, Tbrg1, Itpkc, Tfcp2, Nemp1, Ogfod1, Spag5, Sirt3, Ganc, Parn,
Samd10, Zfp512, H4c14, Tax1bp1, Eif4a3, Mterf1b, Nthl1, Fen1, Capn10, Orc4, Ecm1, Klhdc2, Phkg2, 1700102H20Rik, Rnft2, Sirt6, Rbm7, Fbxw7, 2810454H06Rik, Itga2b, Gtf3c1, Fam234a, Srgn, Trappc11, Mpg,
Nup214, Cinp, Rxrb, Rpl28, Mutyh, C030006K11Rik, Arhgap11a, Pet100, Fem1a, Coa4, Pecam1, Cox5b, Cyb561a3, Zfp142, Dph3, Ctla2a, Srp14, Naxd, 6030458C11Rik, Mcl1, Trim41, Wasl, Sec61a1, Ing5, Gga1,
Ergic2, Slc38a10, Cnst, Fbxw2, Acbd3, Rhbdd1, Dna2, Srsf2, Nup133, Nolc1, Zcwpw1, Foxn2, Mrpl13, Arcn1, Lig4, Cdk13, Polg2, Rnf20, Psmg1, Ctcf, Nsl1, Cenpw, AU019823, Ddx50, Saxo2,
Smc6, Mon1b, Zcchc9, Glb1l, Taf1c, Snord15a, Atp5mk, Rgp1, Chkb, Rps13, Lsm2, Mydgf, Prkcsh, Ints1, Senp1, Nop53, Ccdc59, Emsy, Adprm, Snord72, Slc39a9, Magoh, Clptm1l, Rab3gap2, Etf1,
Tbrg4, Pars2, Wdr76, Vps26a, Surf6, Armc7, Rnf114, Rnpc3, Ift20, Mob4, Rpl30, Pnkp, Mfap1b, Znfx1, Cfdp1, Rps20, Spata33, Mfn1, Rexo5, Ccar2, Yars1, Atp13a1, Sar1a, Rab24, Rps25,
Asf1b, Cchcr1, Usp38, Snrpd3, Tprkb, Aaas, Llph, Msantd2, Nup62, Cenpf, Mier1, Ccdc134, Immt, Cpsf3, Agpat1, Adrm1, Espl1, Brd8, Med15, Phf5a, Smc2, Shcbp1, Mzt2, Mtmr4, Arb2a,
Tmbim6, Rbks, Elac2, Pofut2, Gimap1, Med7, Arfip2, Abhd18, Zdhhc6, Tgoln1, Pierce2, Ino80c, Siah1b, Tcp1, Naa20, Cdk7, Ciao2b, Hinfp, Ctdp1, Git2, Acap2, Ddx56, Zfp54, Cfap119, Ndor1,
Prpf3, Polr3b, B3gat3, Morn1, Tfb1m, Sass6, Ddx55, Csnk2b, Prkacb, Sf3b1, Tmem222, Uhmk1, Yif1b, Helq, Tubgcp4, Timm10, Orc2, Tyw1, H4c16, Lztfl1, Cdc37l1, Osgepl1, Supt6, Mis12, Sart3,
Lonp2, Pold3, Lsm4, Smc4, Tmem167, Rspry1, Malat1, Kpna2, Dbnl, Wdr73, Rps3, Fbxl9, Mospd3, Mbd5, Timm8b, Ints11, Tmem185b, Mogs, Ddx46, Mrpl51, Dffb, Srsf5, Mmaa, Man1b1, Kbtbd6,
Utp3, Trmt6, Rnf185, Trmo, Dcp2, Taf7, Tcf19, Rpl18, Rrp15, Taf9, Prkd2, Thap6, AU041133, Ndufaf8, Zfp598, Prelid1, Mad2l1, Eif3k, Zfp622, Pola1, Atg13, Dctn3, Gnptg, Neil3, Ramac,
BC051226, Thumpd3, Zfp113, Rhno1, Commd9, Meak7, Wdr27, 4930453N24Rik, Pnpla8, Tmem9b, Mrpl43, Wdr26, Peak1, Atp5pf, 4930579K19Rik, Eif2s1, Lamtor2, Wdr93, Polr2h, Wdr74, Klhl18, Snrpb, Smndc1, Snx1, BC090627,
Utp6, Rnps1, Tinf2, Nfe2l1, Cstf2, Ttll1, Nbr1, Nol6, Clcn2, Chmp5, Dhrs11, Cox8a, Abhd13, Fadd, Gm2011, Eaf2, Cacybp, Emc3, Sys1, Vps26c, Sgo1, Dcaf11, Shq1, Txnip, Klhdc4,
Slc35a1, Eif2b4, Prpf6, Zscan29, Hat1, Zkscan8, Psmg3, Crlf2, Lrrc24, Fanci, Zbtb3, Lsm1, Inpp5d, Cage1, Tfb2m, Mthfr, Pdcd10, Mill2, Lmf2, Mff, H2az1, Eya3, Nol10, Bloc1s2, Jmjd6,
Tada2b, Brip1, Diaph1, Dnajc25, Casp2, Mrpl48, Ciao2a, Bms1, Tmem101, Sowahc, Trmt1l, Nup107, Rpl23, Btf3, Gabpb2, D030056L22Rik, Rfesd, Bcl7b, Wrap53, Ier2, Tedc1, Erh, Bcl10, TCTE3, Alg8,
Rplp1, Cap1, Ppat, H4c4, Cfap20, Mpc2, Pacs2, Zfp51, Mplkip, Grap, Imp4, Dapk3, Gba1, Dnajc1, Mlx, Nars1, Rnaseh2b, Tfam, Nup37, Mir423, Ptcd2, Med29, Plekhg2, Rpl41, Zfp943,
Ppie, Ppan, Dcun1d5, Rbm34, Ufsp2, Mtor, Tusc3, Cenps, Pafah1b2, Prpf38b, Ints4, Zfp830, Dpy19l3, Zfp606, Scrib, Hdgfl2, Romo1, Afmid, Nme1, Pms2, Snapc4, Mpz, Tk1, Bdp1, Zfp560,
Rsrc2, Slc12a6, Atp5f1c, Lyrm7, Mtbp, Tsr1, Dmtf1, Eif3l, Setx, Aurkaip1, Senp7, Ints7, Trmt11, Gnl2, Rars1, 2700099C18Rik, Smarcc1, Tmem208, Hhex, C87436, Ifnar1, Cd244a, Mrpl57, Tbc1d22a, Polr2k,
Akr1c13, Sco1, Ipo4, Mrpl58, Mir3960, Ccdc157, Zkscan6, Mrps14, Sirt7, Bbs4, Nsun3, Tdp1, Ctnna3, Asb6, Sdhb, Armc9, Amd2, 1700001G17Rik, Atg7, Dusp6, Mettl4, Lsg1, Atpsckmt, Nemp2, Snx11,
Mtmr9, Dscc1, Ceacam2, Zbtb17, Tsen34, Tgs1, Lin9, Poc5, Ppp1r15b, Pigc, Pwp2, Ipo8, Snrpe, Spred2, Sh3gl1, 1700066M21Rik, Tyw2, Zfp719, Senp2, Snrpd2, Zfp865, Ythdf3, Itgb3bp, Gm11201, Nedd9, Asxl2,
Gtf2h1, Tbc1d2, Ddx39b, Setdb1, Tmub2, Golt1b, Treml2, Slc9a8, Cbfa2t2, Snupn, Gins3, Itfg2, Zfp944, 0610040B10Rik, Samtor, Parg, Nkiras1, Wdr37, Ndc80, Appl2, Otud7b, Myl4, Adam17, Nckap1l, Rps17,
Caap1, Stk40, Mfsd8, Rrp36, Mcm10, 1600023N17Rik, Dohh, Efl1, Mtpn, Trim27, Rnf41, Pmpca, Tm9sf2, Mdm4, Fbxo22, Noc3l, 2810013P06Rik, Rps14, Cct8, Bola1, Gtse1, Tsr3, Ptpn1, Top3b, Rab6a,
Cox18, Tmf1, Commd5, Zfp790, Mrpl24, Ccl25, Lztr1, Ing4, Rrm2b, Bola2, Twnk, Btaf1, Dnajc10, Coro1b, Rpf2, Dnaja1, Ttc17, Ergic3, Atxn2l, 8430429K09Rik, Pelp1, Colgalt1, Mtif2, Psmc4, Extl3,
Nsmce1, Trmt112, Herc2, Fdx2, Fkbp1a, H2bc7, Psmd12, Aimp1, Rps6, Serinc1, Zpr1, Zranb3, Kin, Tbc1d17, Ppp1r35, Timm23, Ap2b1, Chtf8, Arfrp1, Timm29, Crebzf, Ddost, Anapc13, Exosc3, Hars1,
Klhl6, Rtf2, Cpt2, Atg12, Cct6b, Tonsl, Mlycd, Ddx10, Ccnl1, Nucb1, Ccp110, Tesk1, Anapc11, Gm20337, Epn1, Ubr1, Kyat1, Zscan12, AK010878, Mrps26, G3bp2, Cltc, Paics, Timm50, Rplp2,
Ppp4c, Fbxl12, Dtwd1, Mettl17, Stard4, Pdcd7, B3galnt2, Eif1ad, Virma, Micos10, 4930506C21Rik, Vps11, Arih2, Urm1, Sf3b6, Gm15441, Snip1, Rpe, Scamp2, Gdi2, Rpl18a, AI467606, Sf3a1, Ckap2l, BC004004,
Zfp715, Zgrf1, H2ax, Ppp1r10, Snrnp27, Ticrr, Rps27, Cars1, Plk4, Tgoln2, Bbip1, Vamp3, Tecpr2, Rpl22l1, Xpnpep3, Rlim, Snrpg, Ssbp1, Snd1, Polr2j, Pigf, Ankrd24, Foxred1, Cox7a2, Slc39a7,
Haspin, Psmb1, Glyctk, Uba5, Tsga10, Cenpn, Ap3s2, Phospho2, Bcl2l1, Cebpz, Med17, Rpl37, Leng8, Tmem203, Mettl6, Mrpl41, Smc1a, Rnasek, Gm4890, Psmd13, Esco2, Zyx, Gtf2ird2, Gpr19, Zfp668,
Fancm, Zfp335, Chek2, Isy1, Sp2, Hscb, Srsf10, Rfwd3, Polr2m, Polq, Ubox5, Ykt6, Cnot9, Fhod1, Tfpt, Smim7, Pum3, Hsbp1, Trip4, Emp3, Hdhd2, Topors, Nop2, Cdk1, C2cd3,
4930473A02Rik, Ttk, Tssk6, Mms22l, 2810029C07Rik, Shoc2, Vps16, Ctla2b, Surf2, Mdc1, Tex30, Zfp110, Nfx1, Cdc50a, Blm, Impdh2, Gm15772, Cfap210, 2010320M18Rik, Tra2b, Wrap73, Vps53, Usp19, Ghdc, Gcc1,
Tomm22, Dcp1a, Ypel3, Slf1, Cip2a, Zfand2a, Pbdc1, Zfp688, Skic2, Serp1, H3f3b, Nop58, Ube3c, Cnbd2, 2410004B18Rik, Tmbim4, Rbck1, Ing1, Lamtor1, 1110065P20Rik, H2ac7, Pigm, AA474331, Usp8, Ncapg2,
Slc33a1, Tomt, Crk, Rps21, Tex10, Rrs1, Shmt1, Aurkb, Thg1l, Snhg17, Tmem68, Rpf1, Smu1, Atp8b2, Cfap57, Khdrbs1, Pcgf1, Tspan32, Kxd1, Emc4, Lemd3, Nfs1, Phtf1os, Pot1a, Gm10658,
Kif2c, Eme2, Rps27rt, Rmdn1, Etohd2, Def6, Yipf3, Rab5c, Utp18, Ribc1, Hars2, Rps19bp1, Arhgap1, Ubxn1, Fancf, Zc3h13, Ubac2, AA543186, Gabpa, Mindy3, Thap1, Ndufs3, Tnpo3, Exosc10, Dcaf13,
Tm9sf4, A430005L14Rik, Mrps35, Snhg8, 4930502E09Rik, Snrpc, Rpa3, Map1s, Zc3h18, Gtf2f1, Bcl2l13, Ivns1abp, Hspa4, Uqcrh, Eif3g, Dnajc14, Rnf4, A730008H23Rik, Incenp, Selenos, Sdhd, Dctn5, Mir1894, Mark3, Alad,
Tmem167b, Nom1, Cenpq, Prpf31, Tbce, Nelfa, Zfp213, Cradd, Rps15, Smim8, Tbpl1, Umad1, Grcc10, Med8, Fubp3, Ppm1g, Prpf4, Actr2, Pced1a, Tmem11, Ino80b, Mars1, P2rx1, Amn1, Mir1945,
Mocs3, Ttc21a, Mrpl27, Zdhhc4, Sub1, Exoc3, Gdap2, Prpf19, Dnajb1, Myc, Dazap2, Mettl3, Gorasp1, Phtf1, Dhps, Atxn2, Rfc3, Eif2a, Nopchap1, Snhg26, Tsg101, Fancl, 1700120C14Rik, Csgalnact2, Gpatch2,
Gm15471, Cyb5d1, Msh5, Lrrc41, Shank3, Krr1, Nfkbil1, 1110038F14Rik, Cdc26, Srp19, Fam91a1, D330023K18Rik, Clta, Shc1, Gm14023, Fbl, 1700007L15Rik, Zfp639, Txn2, Dpm3, Cntrob, Med18, Ccdc15, Ahctf1, Mcm5,
Ube2f, Eapp, Ppp3r1, Edc3, Ranbp1, Cdadc1, Wdr5b, Tbck, Snx3, Rpl37a, Tmed7, Nckap1, Inip, Crtc2, Prpf18, Mcm4, Noazfp, Rgs18, Txnl1, Gm10433, Havcr2, Nudt1, Chek1, Nsun5, Ppwd1,
Endov, Zfp758, Gspt1, 1810014B01Rik, Vars1, Usp36, Nmnat1, Pdss1, Cnbp, Depdc1b, Gm11346, Psmd8, Spty2d1, Gpalpp1, Bag1, Fbxl6, Uspl1, 3110040N11Rik, Gnpat, Spdl1, Psmf1, Yipf4, Tor1a, BC031181, Otud6b,
Dynlt2a2, Mtg2, Fancd2, Cbfa2t3, Slc39a13, Rhot2, Caprin2, Serpini1, Zfp36, Glrx5, C030016D13Rik, Rpl27, Wee1, Cep152, Zfp160, Icam2, Lmbrd1, Ndufv1, Cdc25a, Spring1, Cenpo, Ppp1r16a, Zswim3, Mkrn3, Atad5,
Pcyt1a, Ap1m1, Mrps27, Lyrm2, Gnai3, Polg, Ints12, Grpel2, Rpl27a, BC003965, Zfp143, Tssc4, Rer1, Rrm2, Zfp148, Coa6, Dus1l, Gosr2, Pla2g5, Kbtbd2, Nudt5, Ints3, Ccdc47, Fbxo48, Cenph,
Rfx3, Txnl4b, Lat, Hspa14, A630089N07Rik, Slc9a5, Ncaph, Eaf1, Kif9, Ndufb9, Ddx24, Psmb4, 1700037C18Rik, Seh1l, Slc52a2, Mybl2, Wrnip1, Nagk, Dguok, Gm16023, B130034C11Rik, Cript, Champ1, Swt1, Zfp942,
Taf1, Epb41l4aos, Slc15a4, Taf5, Ddx27, Vps33b, Mrpl53, Cstf3, Clcn4, Katnip, Rrn3, Pdcd11, Ublcp1, Ovca2, Gimap5, Atp6v1a, Acin1, Letmd1, Fermt3, Rpl38, Exoc7, Srsf7, Cdc34, Serpinb6a, Dlgap5,
Derl1, Mdn1, Psmd6, Eny2, Zfp426, Tti2, Pfdn6, Hif1an, Togaram1, Mon2, Adprs, Rrp8, C330018D20Rik, Mrps34, Klhl28, Rps3a1, Zzef1, Npat, Ttc1, Gar1, Trappc3l, Stn1, Dhx8, Sdf2, Ltn1,
Trim35, Pole4, Birc5, Gm527, Rbm19, Calu, Syngr4, Rnf44, Ap5z1, Dtl, Mfap1a, Psme3ip1, Rps16, Actr6, Bard1, Dhx36, Oard1, Srpra, Knstrn, Arpc3, Xab2, Nudcd3, Sec24c, Brd9, Dnajc2,
Mir3091, Prkab1, Dync2i2, Zfp707, Ccdc71, Napg, Bbs10, Cstf2t, Scfd1, Zfp787, Tada3, Hikeshi, Tpx2, Aacs, Larp7, Gpatch4, Ppip5k2, Cep295, Lnpep, Strap, Gemin8, Srfbp1, Ppil4, U2af2, Ndufaf1,
Sf3b5, Morc3, Gps2, Ndufb4, Ift27, Slc25a44, Lysmd1, F2rl3, Usp30, Cyp4f13, Cdca3, Tmem87a, Lrrc45, Gm7008, Vps39, Pef1, Pdcd6, Syf2, Eif5, Hps5, Snrpa, Taf10, Spg11, Ankra2, Sympk,
Ubr4, Wipi2, Septin10, Zkscan1, Dnajc9, Rbmx2, Ctr9, Spc25, Ark2n, Idh3b, Etfrf1, Atxn7l3b, Mrps18c, Aspm, 2810002D19Rik, 2610306M01Rik, Oxnad1, Zfp60, Tbccd1, Nufip1, Gpn2, 4930563E22Rik, Aen, Mrpl44, Eri1,
Cct2, Sf3a3, Il12rb1, Tprg1l, Arf1, Szt2, Stk11ip, H2ac12, Orc5, Mrpl3, Tmem198b, Orc3, Trmt2a, Nat8f1, Ldha, Kif15, Isca1, Uhrf1, Aco1, Dad1, Tnrc6a, Slx9, Pym1, Tubgcp2, Arfip1,
Coro1c, Calm3, Fam32a, I830077J02Rik, Sde2, Crnkl1, Abcc10, Rrp12, Cbll1, Fbxo5, Serbp1, Fam76b, Flt3l, Sft2d1, Kdm5a, Vrk3, Wdfy2, Rps19, Bacc1, Tmem161b, AU040320, Spag7, Diaph3, Phb2, Ippk,
Rfc2, Wdr48, Pex6, Ddx18, Pyroxd1, Depdc1a, Ep400, Pex12, Plk1, Parpbp, Eif2b2, 2610020C07Rik, Nip7, Wdr75, Utp15, Naa50, Spns3, Rbsn, Kifc1, Sart1, Rab5if, Cep41, Ufsp1, Tor1b, Nol8,
2810021J22Rik, Mbd4, Znhit2, Rad51, Lyset, Micos13, Eif2ak1, Tmem138, Rbpms2, Zfp780b, Actr3, Psme4, Paip2, Eif3i, Pik3r4, Golga1, Tbp, Cdca8, Upf3a, Ppil2, Zc3h10, Cwc15, Bub1, Tomm5, Tomm20,
Cd276, Rps11, Rps18, Cnot10, Mlf2, Trappc3, Mief1, Vma22, Babam2, Rae1, Snhg3, Ap1s2, Hjurp, Haus5, Mettl25, Katna1, Dnajb9, Txndc11, Dhx9, AB124611, Ipo7, A130010J15Rik, Gpx1, Tefm, Ubxn2b,
Prrg2, Myg1, Cdk10, Pld3, Utp11, Slc36a1os, Selenok, Pf4, Fbxo38, 1810055G02Rik, Ankrd11, 5033406O09Rik, Timmdc1, Psmb7, Mrpl52, Brat1, Wdr3, Chchd2, Tmem234, Dpm2, Adprh, Cfap184, Cdca5, Gale, Pih1d2,
Arl6ip1, Vps37b, Rpsa, Zbtb5, Rfc4, Khdc4, Rnf167, Vps4b, Arfgap1, Gtf2h3, Lman2, Atp6v1g2, Psmd2, Trappc10, Mnt, Ppid, Eif2b1, Sgta, Exosc4, Zkscan3, 4930429F24Rik, Ap1ar, U2surp, Ifrd1, Clasrp,
Ighmbp2, Rnmt, Stk4, Hemk2, Rad1, Dnai7, Nol12, Rchy1, Snx17, Acp2, Cwc22, D030047H15Rik, Akap11, Bloc1s4, 1110059G10Rik, Mad2l1bp, Zfp558, Eri2, Znrd2, Dtymk, Psmc3ip, Sdhc, D130017N08Rik, Alyref, Tac4,
Ldah, Ttf2, Kat5, Hcfc1, Psma6, Ddx20, Tmem143, Zbtb9, Taf12, Cenpu, Zbtb11, Tasp1, Tmx1, Lrrc47, Snrnp48, Srsf1, Rpl13, Mrps16, Cdc27, Fkbpl, Sf3b2, Fv1, Mapk14, 2210408I21Rik, Fam149b,
Armc10, Phactr4, Fam120b, Ufd1, Ncapg, Ccpg1, Washc4, 9330151L19Rik, 1700001G11Rik, Ubr7, Nudt21, Chchd5, Ankrd42, Fam174a, Palb2, Iqgap3, Rtel1
